TAL1 (TAL bHLH transcription factor 1, erythroid differentiation factor)
Homo sapiens, DoRothEA

Confidence scale: A (highest, curated) to E (lowest, predicted from motifs or co-expression)

Confidence A, negative mode of regulation (2):
CD34, NFKB1

Confidence A, positive mode of regulation (16):
- ELMO1 (engulfment and cell motility 1)
- DOCK9 (dedicator of cytokinesis 9)
- CDH23 (cadherin related 23)
- MYB (MYB proto-oncogene, transcription factor)
- PPP3CA (protein phosphatase 3 catalytic subunit alpha)
- BRF1 (BRF1 general transcription factor IIIB subunit)
- CHST11 (carbohydrate sulfotransferase 11)
- SSH2 (slingshot protein phosphatase 2)
- ERG (ETS transcription factor ERG)
- NBAS (NBAS subunit of NRZ tethering complex)
- ALDH1A2 (aldehyde dehydrogenase 1 family member A2)
- UBE2H (ubiquitin conjugating enzyme E2 H)
- C3AR1 (complement C3a receptor 1)
- USP34 (ubiquitin specific peptidase 34)
- PLEKHO1 (pleckstrin homology domain containing O1)
- CDH13 (cadherin 13)
